microRNA set: GO0033088 negative regulation of immature t cell proliferation in thymus
Species: Mus musculus
Database: miEAA, miRWalk GO mature

microRNAs (4):
mmu-miR-106b-5p, mmu-miR-17-5p, mmu-miR-20a-5p, mmu-miR-31-5p
